Organism: Homo sapiens
Source: TFLink, small- and large-scale evidence (part 3 of 3)

Targets, continued:
NXF1, ZNF585A, NR5A1, PTPN21, RSPH14, APIP, ZSCAN12, ZNF140, PSORS1C1, MTERF4, TLCD5, SMC2, TMEM168, LMF1, SART1, SPOUT1, PPP1R8, NAA60, GEMIN6, ZNF771, RBBP4, FMNL1, ZNF614, PIWIL4, CC2D1A,
FXYD3, FASTKD4, ZNF202, EIF3E, BLOC1S1, TAPBP, CDYL, DCP1A, STAT1, NOG, SPECC1L, SUPT7L, FAM120A, DDX23, PAXBP1, FOXL1, SYNJ1, PMEL, TAF12, SCN8A, CCDC25, CASP10, DRAM2, CRYZ, ZMAT2,
ACP1, ARF6, CCSAP, SESN1, BLTP3A, ITFG2, CITED4, C20orf203, INAFM2, C2CD2, GTF3A, FLYWCH2, KIF11, EXT1, BTBD1, ERVK3-1, LRRC8A, PPM1H, PTPN12, DNAAF2, LACTB2, TRAM1, COX10, GIN1, NEMP1,
AGAP1, CPSF1, NARS1, PHLPP1, SLC7A11, EAF2, CEP170, UBE2K, VAV2, FKBP1A, EXOSC6, GATAD2A, P2RX4, ARPC5, TMEM203, CARD8, UBE2M, ZNF441, ZNF726, NIPAL3, BACH2, CEP135, PHKG2, LAMTOR4, ZBED1,
ABHD11, PRR5, SNX15, RFX5, MLXIP, DENND6B, SNAPIN, NAP1L4, RRP36, MAP3K4, ZNF654, ZCCHC4, HEXD, AQP6, BIVM-ERCC5, TTLL4, PAOX, ZNF234, KIF5B, APRT, NME6, SP100, POT1, H1-10, FMNL2,
CFAP58, DGUOK, STARD10, IMP4, CASZ1, TNFRSF10A, SCLT1, EGR3, ITGB1, DYNLT1, RAB5C, YIF1A, EFNA1, MTHFS, POGK, HES1, CSTF1, SMG8, PHACTR4, AP3S2, UBE4B, PIGY, LYSMD1, MARS2, CDC14B,
PTCD3, ACTN3, COMMD9, ZGPAT, TRAPPC2B, KIAA0232, TET1, GGH, MAPK8, ELOA, NOL7, DBR1, DDO, WASHC5, ZNF146, ZNF433, LYSMD3, STK26, LRP11, ATP6V1H, ZNF367, WDR89, PROSER3, PRC1, GLRX5,
DLX4, UCP2, MIDN, UQCC5, GPN2, CBFA2T3, SLC12A7, ARID3A, BTF3L4, MAML3, ASPH, FAM161B, PFDN6, WRAP53, RTF2, TBX3, TUBGCP5, PTCD2, DPCD, NCAPG, ATRN, ATG5, YIPF5, CBL, FBXO24,
ELAC1, CENPC, PTOV1, NBL1, ZC3H11D, ZNF43, ATP9B, PLAG1, ATP5MC1, STX3, CDPF1, DNAJA2, FAM135A, PSMD4, SERINC3, POLA2, ERMP1, INSR, FIP1L1, RIN1, MTG1, ZNF70, YARS2, C1orf50, CDADC1,
CDK1, APOE, MIB1, PARP12, GSKIP, ETFDH, CREB3L4, DCTN1, ZDHHC1, CLU, GNPTG, NAGLU, ERV3-1, UBN1, SRP14, LAP3, STN1, DMPK, NSUN5, PAX9, PBX2, RPS28, ZNF41, TIPRL, TMEM272,
GAB2, NDUFA10, KATNAL1, ZNF316, COPZ1, DYNC1LI1, ALDOA, MBD6, EIF3M, SEC62, LIX1L, MFNG, SNX13, AOC2, TSSC4, MMUT, PEPD, LINS1, LIG4, MYNN, POLE, VCL, NMT2, SMIM13, UQCR11,
ACTR1A, TUBB3, MED28, ZNF623, ZSWIM4, CKAP2L, RBPJL, RAB11FIP2, METTL25, PSIP1, CRIPT, ATP5MK, LRSAM1, MEF2A, IGSF9, TTC9B, IKZF3, RPL9, HIVEP1, HDAC4, CLGN, FAM187A, KIAA1671, FIBCD1, TMEM232,
SPTLC1, FNBP1L, GGT7, GAMT, SMUG1, MOV10L1, NBAS, SNRNP25, MAMSTR, HIBCH, MISO1, C15orf61, TPP2, JADE1, TSR1, MAGEF1, PSMC4, KIAA0319L, ARHGEF16, GUCD1, MRPL35, SLC9D1, SORT1, NDUFA12, JAG1,
FAM193A, PCF11, ADCY9, XPR1, NOC4L, CSNK1G1, RUBCN, PUS1, ABCB10, ARPC1A, ZNF708, B9D1, POLR3A, DNAJC8, SNRNP35, CA13, ATP5IF1, TM4SF5, KICS2, ZNF688, EOLA1, PPP1R12B, ULK1, BTG2, CST9,
BKGD, MIA2, NDUFS3, ZNF212, ALDH2, TKT, GIPC1, GSK3A, FBXL9P, SF3B1, POLR1G, HAUS5, BUD31, LRIG3, WDR11, PML, RUFY1, COL16A1, RPS5, DOCK4, MRPS23, CEBPB, UBL5, THG1L, TAOK2,
NOP14, ATG7, ARHGAP12, MYL6, HDAC1, ZFYVE28, FAM171A2, MAP4K1, ACAA2, ITPR1, ZNF439, METAP2, TADA2B, IFT20, ZNF740, RIPK1, XRCC1, RILP, KDM3A, HNRNPLL, SCYL3, PRRT2, STARD6, PURA, ZER1,
GTF2A1, HEXA, STXBP1, MXD3, SURF1, PKP3, WBP11, THOC3, SUGP2, NCBP3, RPL17, CLPTM1L, ITPKC, ATP2B1, RNF7, PTTG1IP, CLSTN1, CHMP4A, NDC80, PEAR1, GRK2, SLC39A6, ZNF519, SCAI, BMPR1A,
YPEL1, DNAAF19, CHMP2A, RAD51B, CAMKK2, ATG9A, H1-4, PDE2A, GFPT1, RPP30, ALYREF, ETNK1, NEDD8-MDP1, TK1, MFSD12, UBE2Z, CCNL1, CEP89, TAF6, ZFYVE9, CCT3, ARHGEF37, CCNL2, TRIP4, MAGI3,
RINT1, KCTD6, TMEM256, ADNP2, CDC42SE1, MAPK1, RPL26, SQLE, ENTPD7, EEA1, RACK1, UCHL3, EPM2AIP1, THRAP3, C2orf68, URI1, HCST, PPP1R21, SLC19A1, CFAP20, EIF6, AATF, WDR73, TSNAX, TREX1,
TPX2, VGF, PCNX1, ARRDC2, CYB5D1, LIFR, FAM43A, TOMM22, GNAI2, MRPS10, PIGV, DDX5, CNTROB, CCDC18, MOB1A, TNFAIP8, GINS3, CDC5L, HDAC10, MTARC2, EDEM2, UBOX5, USP20, CPTP, RPS3A,
CES5A, DAP, STK4, PPP6C, DYRK1A, CHCHD7, YKT6, SERF2, KANSL3, HTRA2, COG3, GCFC2, ESF1, MRPS16, STUB1, MCM10, PTGES3L, UBAP2, HERPUD2, GLI4, CDC73, UBP1, SLC75A1, HDIP1, TANGO2,
B4GALT7, SCN9A, TET2, ICAM1, ARHGEF18, TMEM242, YIPF2, PCGF2, DSCAML1, TAF1B, PHAF1, USP48, NHSL3, VSIR, PSMA3, TMEM143, ZNF540, PPP2R3C, ZSWIM8, CPEB1, ISLR2, GPRC5B, ZNF678, ZFP41, SEC11A,
SPATA24, CFAP97, KLLN, UBA52, ING1, C1orf122, CKAP5, NPRL2, RNF185, HROB, FIZ1, CPLANE2, ZDHHC4, HIVEP2, VPS45, TMEM14C, SNX18, MFAP3, RBM18, MKNK2, TRIM52, GAPDH, EPHB4, MATR3, NOL3,
CISD2, BAMBI, HMG20B, CYP2W1, KAZALD1, CHCHD5, TAOK3, PMEPA1, TTPAL, DRC4, TFCP2, AP3B1, PLPBP, PRKCSH, MED15, KLHL2, PARS2, C1QTNF6, TICRR, DPP9, KDM7A, WASL, COA3, NFE2L2, HSPA1L,
MRPL20, ADAR, ZNF605, SEC22B, NEIL3, FSCN1, DCBLD1, ANKRD9, GPATCH4, IQCN, CRY2, EMC10, IKZF4, BTBD19, ZNF682, ZNF253, HINT3, UTP23, EXOSC10, CC2D2B, CLCC1, PCM1, ZCWPW1, MRGBP, PSKH1,
BBS10, RETREG2, CASKIN2, RBL2, POR, ADPRM, TSLIG3B, SRBD1, LRRC58, PRPF38B, LCA5L, MRPL55, SMIM26, FDXR, ASB1, INKA2, COMMD3, ELMOD3, CYSRT1, SNAPC1, WDR77, MEIOB, PIK3CB, NUTF2, GNS,
HARS2, TMEM256-PLSCR3, GMEB1, CHD9, CGGBP1, PPP1R3E, YPEL3, HLF, PIEZO1, PITHD1, APLF, RO60, RIT1, PRPF38A, SLC2A4RG, SAMD4A, ACOX3, ENTPD6, SKA3, ATP5F1B, DDX19B, SOD1, GFM1, MYL5, TEAD1,
PCYT2, CSF3, MAP1A, PARK7, ZMYM3, EIF4ENIF1, ARSK, CDCA2, MINDY1, BUB3, PDHA1, RNF146, PPIP5K2, MYO9B, APC2, CD2AP, STARD4, ECE1, ERCC1, FBXO46, TROAP, MISFA, BTBD3, RBM6, RACGAP1,
GLB1, MTRES1, GSDMA, SLC35B4, PRIMPOL, DHX29, WDR26, REXO4, MTF1, NAA10, AP3S1, CLCN2, SLC20A2, SYDE2, TAF8, ZNF736, NUP160, IFT43, NT5DC1, ZNF221, RAB6A, UBAP1, MAP1S, ZNF653, C11orf24,
PARP4, ZBTB37, SCARB2, TMA7, LZTR1, MRPL16, SLC16A11, CHPF2, ARRDC4, FNDC4, CCDC121, C2orf92, ZNF524, DSEL, ANXA2R, TSN, NR2C1, SNX30, SPOCD1, DLG5, CENPT, RESF1, SHLD2, ITGB3BP, BRAF,
F3, TLNRD1, TRA2A, CHDH, SPATS2, RPS14, MXD4, RMND5B, ZDHHC12, TRMT1L, SYNJ2, PPP3R1, RPRD2, INTS14, POM121, ATG101, FAM217B, TMEM25, CLINT1, POLG2, RPP38, COX7A2, SPAG8, ALPL, NUP62,
ARF3, ZMYND8, FUBP3, MLYCD, RNF34, MCM3AP, HLA-C, GLYR1, SH2B1, NAA40, RALGAPB, UBE2Q1, LLPH, SPCS3, PECR, CDKAL1, VPS53, SNAPC4, VAC14, C6orf89, EEF1G, CEP112, FOXN4, SERINC4, FAM220A,
UNC93A, ZNF764, IDE, MORC2, MTUS1, SNX8, MRPL2, SLBP, SF3B6, CHD7, PYGB, AGPS, NAT9, PSAT1, DNAAF3, ZFP62, GPR108, PDCL, ATP1B1, MTR, RABAC1, MAD1L1, UNKL, AZU1, USP49,
UMAD1, MED1, CPOX, SRRM1, SFT2D3, SCRIB, RPL38, VDAC1, SLC30A5, MED11, SUMO2, EFHB, SMIM8, LAMTOR5, LYPD5, COX16, SIAH2, MUTYH, CD2BP2, C12orf60, MARK4, NAE1, ZNHIT1, SLC4A2, SWT1,
FBXW2, TBX1, UPF1, CES2, FAF1, DCTN2, PPT1, DECR1, ATPSCKMT, FBL, UPF2, SPC25, SPC24, TMEM187, ATP5F1D, PRKAR2A, HACD3, COPA, GRM2, SPICE1, MMP11, NR1H2, PSMA4, FZR1, DDIT3,
DSTYK, ADIPOR1, PKN2, DELE1, MTREX, NHERF2, SLC35F5, TMEM127, RPS21, SRRT, PPT2, LSM10, SLC25A27, CHID1, RNASEH2A, VWA8, RCCD1, MRPS18A, HSDL1, HNF1A, PAFAH1B2, RAF1, ZNRF1, SLC38A7, SACK1H,
CEP95, ZUP1, DENND4A, SYT12, XPO7, H2AZ1, RNASEK, RAP1GAP, USPL1, ROR2, RUNDC3B, WASHC2C, TSSK3, KCTD7, PRR12, SRP9, SEPTIN8, PCGF3, ZNF35, EMC3, BOLA3, NFX1, HTR5A, MORN5, ZNF827,
ENO3, TTC7A, GLRX3, DNMBP, HBP1, YWHAQ, ENTR1, PRDM10, DCUN1D2, SLC37A2, ZNF791, NIPSNAP2, CHERP, CPLX2, ELOB, HAUS7, ZNF142, MAML1, EXOSC9, RPP21, H2AC11, PIAS4, TNFRSF1B, CCDC28A, E2F8,
ZNF778, STK32B, ZNF419, AHCYL1, USP13, ZNF391, SLC35D1, DDX11, UFC1, MED16, SYNM, MVK, TXNRD2, MGAT1, HNRNPH1, ARHGAP28, GET4, MTHFD1, GLCE, SETX, SAMD10, MYSM1, CEP44, APBB2, JUND,
CENPE, STXBP5, PLIN5, VPS18, BTBD7, QKI, SDC1, AGPAT1, IDH3B, MTBP, CCDC12, TMTC3, ZNF773, NR1H3, HSP90AA1, MTG2, PEX11G, SPNS1, AK2, CENPH, KCNC4, RING1, RFC1, LTO1, LSM8,
LAS1L, UBE2F, FOXP4, PINK1, C5orf47, JUP, CHKB-CPT1B, DNAJA3, AP5B1, FOXN2, CMTM8, LZIC, NMNAT3, PLXNC1, TMEM237, HAPSTR1, GLRA3, ZNF283, MED10, L3HYPDH, LASP1, SSX2IP, HINFP, ZBTB21, SOX18,
BZW1, SOX9, VCPIP1, CTNNBL1, SMLR1, HADHA, BNIP3, IKBKG, UBA3, ADHFE1, RAD23B, MPDU1, HSPA8, CALM3, RFX2, CEP152, BRD3, METTL26, APOC4, HMOX2, ERCC8, PYGL, IL13RA1, SMPD2, BLOC1S3,
ETAA1, DYNC1LI2, PPAT, ZNHIT3, TIMM8A, ISG20L2, AURKAIP1, ECHDC1, AHSA2P, ZNF746, TBC1D17, ELAVL1, MVD, FBXO36, ZBTB46, PNISR, MBD3L1, RSAD2, VILL, CFLAR, TIMM9, PATL1, PIGX, SOCS5, PRPF40B,
TMEM200B, TRMT11, WDR59, RNF144A, BOD1, DDX18, DIS3L, ANKRD23, DPF2, ZNF830, FAM76B, ZBTB26, ASPM, CELSR3, ZNF84, NDUFB9, HAO2, MTMR14, PTPN2, YY1AP1, P4HB, COPG1, SENP3, ANKRD13C-DT, PRICKLE4,
DERL2, TUBB6, CWC27, POMK, KLF13, IFT81, TCF3, TOMM40L, BLOC1S5, ADARB1, XYLB, RNF214, GDPGP1, EHBP1L1, SAMTOR, MYBL2, CYP11A1, SYS1, MARK2, STPG1, COQ4, CSTF3, RPP40, ZNF581, INO80B-WBP1,
CLHC1, DHFR, IRF3, MAP3K20, SPOPL, TIMM44, SHQ1, DORIP1, BAG5, TMEM179B, PCNP, ARMC1, GON7, KARS1, CHD8, PUF60, RNF115, CBX8, RNF215, ITGB5, CEP57, NUDC, CENPU, GOLGA2, UBE2E3,
PGAM1, CREB3, RNF114, SIX5, GOLGA3, CARD9, TAB1, VTA1, ALG10B, KIAA1191, S100A2, CCDC28A-AS1, PALM3, LRRC14, ZSCAN20, MARCHF6, SYP, F5, VPS26A, CNOT6L, WASF2, CHTF18, ARL3, MYO1E, SPRY1,
ZNF552, ZNF408, KRABD5, TNNI3K, ZNF331, APPL2, RTRAF, SAP130, SRRM3, GALK2, MLST8, KRR1, PDE3B, PIGS, ACSL3, CDK11A, MFN1, PRDX1, YIPF3, LEMD3, KRT8, HMG20A, USHBP1, XAB2, ZNF582,
ZCCHC17, ERMARD, ZBTB44, HMGA2, ADGB, PNN, AFG2B, B3GALT6, SUMF2, CEMIP2, ZNF10, CDK12, PLRG1, MOGAT3, EXOC3, TRIM39, TRIM11, ZNF449, GRB2, AIFM1, PLEKHA8, AURKB, ABI1, CSKMT, ELOC,
SIRT7, TOMM20, SPATA17, ANAPC13, TMEM106C, ZNF292, MATN3, HSPA1A, GLOD4, BTAF1, RNF213, TTC6, MCM7, KCNH1, SPRTN, HAGHL, BBOF1, IMP3, TP53INP1, ZCCHC7, PLK4, DDX50, HECTD3, ADCK2, FANCD2,
CEMP1, MBTD1, MTMR10, ENTPD5, KAT5, GAS2, AIF1L, TPCN1, PON3, ERICH6, SECISBP2L, APEX1, TCTN2, SRSF6, STARD7, CCNJL, IRX3, XRCC3, KNSTRN, LRRC45, FAM81A, BORA, DRG1, PTGES3, SNRPB2,
SEPTIN5, ILF3, SF3A3, NPRL3, MSL3, ATP6V0D1, RAB3GAP1, XRCC4, PRPF19, RAD9A, FBXO17, DGAT1, ANKLE2, TFE3, HMGB1, MANEA, MARCHF9, SLC35B2, PCBP4, CCDC22, CLPTM1, TGFA, BRWD3, MRPL48, PATZ1,
ZNF16, SHB, STKLD1, SLC28A1, TP53, TM2D1, CARF, KLHL24, EBNA1BP2, SLC2A9, TSPOAP1, XTBD1, TNFSF9, ERLEC1, GAB1, AREL1, SLC35B1, ADAMTS6, CHPT1, SCGB1C1, TOP3B, SEC14L5, STK16, WDSUB1, IFT52,
AKAP11, CHD2, TTLL12, PIK3CD, CFAP43, GPR107, RALGAPA2, RPS4Y1, SERPINE1, ZNF875, GID8, EMG1, TPR, FAHD1, STX16, NOTUM, SEC63, MCAM, SPAG7, LIMK2, FAM184A, RPL17-C18orf32, PITPNM1, SPATA2, ISG15,
FASN, SETD9, FSTL3, SOCS4, WDR93, TAF5, GRSF1, AKIP1, FSIP1, AIP, RSL24D1, RBM27, RERG, PRRC1, GLYCTK, PNPLA7, TMED2, KLC4, TIMM29, AKAP12, MIF4GD, RPL8, NUDT1, ZNF852, UQCRB,
CLOCK, TTLL11, ZNF461, RCSD1, INPP4A, EEF1AKMT4, THYN1, SLC30A9, CCNY, SLC25A53, BHLHE40, TTL, ADSL, EIF4G2, FAAP100, ERI1, CYB5R4, ZXDC, GINS4, TCEA1, MEPCE, NMNAT1, SLC12A1, PRPF4, PTRH2,
MSH6, CTF1, BMF, PPP1CA, HSD3B7, CHST13, NFATC2IP, COQ2, CNBP, RFX3, POMZP3, H3-3A, RNASEH2B, GGA1, TM7SF3, AGPAT5, TRIP11, CEACAM5, BCAR1, EIF1AD, ENOPH1, COPS3, TSGA10, IGSF23, GALNT10,
COXFA4, ATP6V1A, GTF2H3, NUBP2, IGFBP4, GCA, CAMSAP2, TSPYL1, CDC37, ATAD2B, PI4KB, DDX41, ZNF837, HSPH1, RND2, TSLIG2, NT5DC3, PABPN1, GNAI3, TUBA1B, TOR4A, SRRM5, TM9SF3, WNK4, PTGR3,
UBR2, NSL1, ZC3H15, STX12, CCDC85A, PSMB9, ACACA, FAH, SPESP1, IKZF5, SH3BGRL2, SYVN1, ABCB8, B3GALT4, RHOF, EIF2B2, NUDT16L1, PIM1, PCID2, NOA1, ZCCHC2, RGP1, DHRSX, KATNIP, WDR81,
USP31, SH3RF3, ZNF23, NDST1, PEX13, UPP2, C1orf232, GNG3, OSER1, SNIP1, TBC1D10A, CCDC142, GVQW3, TRMT6, LIME1, RRP1, TRIM29, SYNGR2, PPAN, BAZ1B, PDIA6, MRPL17, ELOVL1, SSBP4, MRS2,
ABCC5, KIF21B, TRAF4, SMARCAL1, CAMLG, USP1, DNAJC2, RBM19, EEIG1, CACNB4, TEP1, C2orf42, C1orf52, TUT4, PLXNB1, SUV39H1, ENY2, SPAG9, TRAPPC6A, NPHP3, WDR12, EXOSC2, KRIT1, ARHGAP22, HMGXB4,
WDR43, HNRNPF, PRMT7, IPO5, SH3BP5, ARHGAP29, GIT2, DNAAF5, GABPB2, PRKAB2, SUPT3H, DBNDD1, PACC1, AP2A1, CASTOR3P, HACL2, GYS1, SPRYD4, ZZZ3, TYMP, GCHFR, ATXN1, MRPL42, KCTD3, DAZAP1,
IQCH, CSRNP1, ZNF300, C19orf47, FBXO31, TADA3, SLC25A26, MRPS26, LRRC49, CEP63, PCCA, OLFML3, ZP3, GLIS2, CENPW, ALAS1, MYBL1, NDUFS7, TLN2, CDC50A, RERE, CNIH4, TANGO6, ZMYND12, CCDC38,
CAMKMT, GEMIN5, MAPK8IP2, SLC25A13, CLPP, SMIM12, NME3, NCBP1, IQCB1, AAMP, ZNF786, ZNF185, RIPK4, ENSA, SRD5A1, PRCP, COMT, THRB, PTPN4, VEGFA, GATAD2B, HIF1AN, CRLS1, GPATCH8, CYB5B,
H3C1, RNF40, POLR3C, TNRC6C, USP4, UPK3BL1, CLDND2, HMGN1, PRKAA1, RARS2, FBXL6, AARS2, CBY1, ZNF497, CACUL1, ZNF138, FYRD1, PCNT, HMGCS1, MPRIP, CFAP263, ACHE, SLC35E4, SDC3, MRI1,
BRI3, RRAGB, NUDCD1, CCNI, UFSP2, CPAP, GCAT, MAGEB2, EPS15L1, ZNF613, KPNA4, TSR2, C19orf48P, FBXO43, BST2, ZFYVE21, CAND1, SMIM7, IL32, LMAN2L, AEN, RTKN, FLT3LG, WDR48, HSPA12A,
HSPB9, ULK4, GTF2E2, RABGAP1, ZSCAN29, NHLRC3, ABCE1, AHI1, USP16, KLF6, PTPRK, NIBAN2, NDUFA5, ING2, PLEKHG2, BORCS5, MLF1, CBX4, BIRC5, KNTC1, VPS26B, RNF19B, DLG2, SNX21, SRP68,
PIF1, KLHL7, EXOC4, MOCOS, KMT2B, POLR2E, ZDHHC14, MRPL19, ZNF599, PTEN, ACTA2, XPO5, SCRN3, SPATA6, MARCKSL1, AFG2A, GOPC, RAB5IF, MORC3, SPEF2, MTX3, TESK1, TMEM258, ANO10, ZNF670,
ZSCAN31, TLCD4-RWDD3, DTYMK, NCAPH, DHX37, TPMT, PAGR1, STRADA, EDRF1, C2CD5, POLD4, SLC7A6OS, MMP19, TTC21B, SGMS1, MAP2K1, EMC6, ANKMY1, GNG10, NAA15, CCDC174, MED6, PRR4, RHOBTB1, PSME3,
SLC44A3, SAP18, LUC7L2, RICTOR, LITAFD, FTL, OPN3, ANO6, POLR2J, ERFE, TOR1A, LSM1, CPEB3, UTP11, OGDHL, C17orf75, ZC3H7B, CADM2, ZFP91-CNTF, C17orf58, IWS1, ZNF517, POLM, RSBN1L, SEPHS1,
DYNLT2, H2BC3, ZNF543, COA6, CTDSPL2, DBP, PHF20L1, DDAH2, ELP5, SNRPC, WDR37, CFAP36, NUSAP1, PWWP3A, DOCK9, DDX39A, ATG4D, KLHL11, GPR35, SLC35A4, SRSF11, ZNF516, ZSWIM9, CCN1, C16orf86,
ABLIM3, ANKHD1, RIGI, TTYH3, SMC3, EMC8, TP53RK, RECQL5, RASGRP1, ING3, CSPG5, ZNF724, BMPR2, CCDC138, MAN1B1, TASOR2, ANKRD50, TINAGL1, EXOC3L4, MPDZ, ACBD3, TBP, ACAD9, E2F6, PIGZ,
PPFIA1, RFC3, ZNF426, MRPS12, ARID4A, MAP4K5, PFN2, CCNK, KLF1, YAP1, DAND5, MTURN, ZFP30, ARMC7, TBL2, CRLF3, KLC2, SLC22A4, NBR1, WHRN, PYCR3, FAM222A, KLHL5, BCAT2, CNTRL,
SLC16A5, MAP3K14, DCAF16, CRBN, SLC35D2, RAP2C, EIF2AK1, FOXH1, NFXL1, RORC, TRIM66, UPF3B, ZNF562, FBF1, XPO6, ATXN2L, ME2, C19orf53, MED27, UBTF, SHROOM1, MYADM, TMA16, P3H1, RRP8,
RIMOC1, MCRIP1, SNW1, LSR, XRN2, COG7, RNF144B, INHBE, INPP5E, CDK11B, BCKDHA, ZNF195, AQP8, ZNF689, SLC25A6, NCOA6, FBXO34, FNBP1, ZNF738, LMNB2, SLC30A1, DDX42, UTP6, MRPS28, ZBBX,
TCTN1, TRMT10A, SLC71A1, TCIRG1, DNAJC25-GNG10, RMI2, C12orf76, SMIM15, CSTPP1, EWSR1, MIGA1, FAM78A, RNF24, RAB24, ARL6IP1, CENPV, PTMA, CEMIP, TMEM245, CYLD, RPS23, NDUFAF3, PISD, RHBDD3, ZNF236,
KDM3B, FCSK, FMNL3, RMDN1, MTMR1, POMP, ERLN, YTHDC1, TRAPPC12, FASTKD3, TRIO, FAM199X, ABCB7, TEFM, WDR6, RPS10-NUDT3, ICMT, CCDC88B, TMEM248, ZNF222, GSPT1, HS3ST3B1, RBM15B, AGK, TRNAU1AP,
DHX15, DGCR6L, IMPDH1, SCRT1, ENO1, P4HTM, ERP29, SPIN1, MAP3K1, ARL5A, ZNF747, OCC1, UQCR10, NKAP, HIF1A, CISD3, KIF18A, SRPK2, IRAK4, ANKRD6, GTPBP4, VAMP8, DNER, C9orf85, DDIT4,
THBS4, MARF1, SERPINH1, MARCHF8, TPRKB, ZBED4, ELOVL4, ABI2, CEP19, ZNF684, IFI6, LIG1, RAP2B, GALM, IRF2BP2, SYNCRIP, DMAC2, ARHGAP11A, DLST, TUT7, RNASE11, PET100, NOC3L, MYCBP2, POLRMT,
PPP2R2D, OXA1L, NRBF2, THEM4, GFUS, VPS41, EHD4, SPSB2, TGOLN2, AFF1, DNAJC7, KBTBD8, PIK3IP1, ZNF850, CAPRIN1, TAF3, ARL6, IER5, POGLUT2, MTCL2, HS1BP3, USP33, BET1L, SKAP2, TMEM128,
NDUFS8, TMEM87A, SGK2, CTNNB1, NAA16, NBPF1, BAG4, TDRD7, NSUN3, ELAPOR2, LMNTD2, ACAT1, RBM10, SLC41A2, RNF44, IARS1, SLC7A1, SCOC, SNRPG, APOF, SHLD3, FBXL18, TNPO3, FYTTD1, CD99,
FOXO3, FBLN1, HEYL, RTN4, GPN3, C16orf46, AP4M1, NME7, TONSL, CAMK1, TENT5B, DEGS1, GPR146, SZRD1, DEAF1, SURF4, TMEM138, PDK2, SKA2, SPATA1, FAM117B, NDUFB7, CDK13, ITGB2, AKAP17A,
XPNPEP1, IARS2, GRK5, DCAKD, ZNF100, RPS9, SRARP, HCFC1R1, SFT2D1, CIAO2B, GMPR2, AVPI1, LPIN3, ING4, VAMP1, CUEDC2, ZNF443, EPHB6, PIM3, ZNF79, OAZ2, RAC3, CDC40, UTP14A, FLYWCH1,
KBTBD7, MEIS2, RAB22A, WRNIP1, SHANK2, POLE2, DIAPH1, ANKEF1, SKIC8, TMCO1, ARHGAP1, CACNA1S, LYAR, RTN4R, ALDH1B1, NDUFS4, THOC6, UBE2J1, GNB1L, RBM39, BAG6, RPAP2, SNRPD2, CFAP61, SEC16A,
RHCE, AJUBA, IL17C, RFLNA, FBXO33, FBXO6, BET1, LY75, CBX5, KLHL42, PGLS, KRTCAP2, LRBA, NCEH1, CCDC14, SKIC3, ZNF319, USO1, EMC7, HNRNPD, MFSD8, ITGA9, SUGCT, ROMO1, CRIP1,
MED18, F10, MRPL49, TMEM43, MYORG, ENDOV, LACTB, C4BPB, P4HA1, WIPI1, INHBC, ENTPD4, BOP1, CDC14A, IK, VPS33A, RPL26L1, BIRC7, MUC1, CIAO3, RAB33B, WASHC2A, BNIP1, PNRC2, WIPF2,
PRELID2, IFI35, TBX6, CRIPAK, KCNMB4, YARS1, ACTR6, CSGALNACT2, COG2, RPS26, RBX1, EMC9, ZC3H12A, RAPGEF6, PIGG, SLC6A19, SLC35E3, DYNC2I2, AP4B1, ADSS2, TRDMT1, MIR1915HG, HSPA14, MED13, ANAPC7,
SUMO1, SULF2, R3HCC1L, TAF5L, EML2, TENT2, VAMP4, SOCS7, BRD2, FANCG, AK6, TFRC, EIF4EBP1, RWDD2A, REEP3, ERLIN2, SLC22A31, SH3PXD2A, ACYP2, UBE2T, TBCCD1, CREG1, KLHL18, EXT2, MAX,
MRPL30, BARHL1, THUMPD3, SNRPA1, ATXN3, METTL2B, SMAD5, SCYL2, CLYBL, SPRED2, FZD4, ACSL1, IFIH1, MMP24OS, PRKAG2, WIZ, PPEF1, PDIA4, PNP, C20orf96, LRGUK, ABCC4, AIFM3, SOS1, ERCC3,
PXK, ZNF480, SPTY2D1, MRPL13, SART3, NEDD4L, RPS15, DDX10, FAM161A, WDR90, TEX48, CNTFR, RNF31, AGFG1, ALG3, PDCD6, ALG5, FAM168A, DNAH7, TBC1D19, TMEM121, MTLN, ARL16, ATP1A1, TIGD7,
APOBEC3B, DUSP11, FARSA, PEF1, ZNF547, INTS1, GLUL, ARL4C, TUBG2, UTP15, GGCT, MITD1, ZNF321P, GPR3, WDR53, SP2, SALL1, ATP6V1G2, TSNAX-DISC1, CFL1, ELK1, MTMR9, EFHD1, THAP5, ARMC12,
TOB2, PSMD3, CCDC107, CENPK, RBM38, SSU72, ATP6V1D, ASGR1, UHMK1, RXYLT1, GRK4, CNIH1, MEA1, RABGGTA, PIK3R1, LAMB2, TMEM33, UGT2B4, TMBIM4, TMEM167B, TBC1D15, RANBP9, FBXO4, SMDT1, TMEM9B,
ZNHIT6, SLTM, SLC12A4, ACVR2A, ZNF33B, ADISSP, MANEAL, TOB1, GID4, WDFY3, CCDC92, ACTG1, ZC3HC1, ZFP14, MKI67, CYB5D2, TMEM198, MAPK1IP1L, ISCU, SIL1, MAP3K13, DBNL, TLCD1, ERI2, PBX4,
ALKBH6, CRTC2, ZCCHC14, FRS2, MED24, LGMN, MTPN, IFTAP, KLHL26, PPM1D, ARGLU1, SERPINB9, TMEM18, PTK2B, SLC27A4, TYW1B, DTNB, ZC3HAV1, BBIP1, PHAX, CCNT1, INPP5F, OIP5, PDE8A, LHPP,
EXD2, NSRP1, GZF1, FN1, FRAT1, PEX6, ERCC2, TMEM129, PNPLA6, MYO1B, ACYP1, GCH1, TMCO4, TBCC, ARID1B, LRRC56, PIK3C2B, SLC35G6, SLC9B1, RPP25L, FAM8A1, PIGBOS1, USP21, COQ3, VRK1,
AZI2, L2HGDH, NUP107, PAQR3, SPATA7, MUL1, FNIP2, EEF1A1, MIPOL1, PREX1, MNX1, GCSH, RPH3AL, SNU13, PDCD7, VPS13C, TBC1D20, PKLR, CKAP2, SLIRP-OT1, ZBTB24, ZNF579, TRIM46, CDS2, RPL18,
FKBP8, SRPK1, SLC35A2, NRF1, CRAT, MYLIP, CDH24, ATPAF2, AFG3L2, FKBP14, STRAP, ABHD5, NCLN, NAT10, APOA1, TOPBP1, SPINDOC, EDC4, TYW2, RABEP2, GSTK1, NDUFAF4, MPIG6B, SDHA, GATC,
RPTOR, SLC38A2, EML4, SEL1L, SDC4, PITPNC1, GOT1, DNM2, POMGNT2, MAT2A, TCP1, ABTB3, ATOSB, MCPH1, SLC4A1AP, PDZD8, RPS6, SLC23A3, TMEM222, CHMP1A, VPS33B, HNF4G, PSPH, CEP162, LETMD1,
NDUFAF6, SOCS1, STC2, MSH3, APAF1, TRIM37, SLC68A1, PRXL2B, INO80C, PTCD1, PEX39, CLASP2, CNOT10, MOB4, RPL22, CARM1, COX11, PLK2, SNRNP70, CDIP1, TOMM6, MIX23, ZNF14, CLDN16, STMN1,
MAP4K3, TUFT1, ARHGDIA, DARS2, TRAIP, YWHAB, ECE2, FYCO1, CUL2, CENPQ, SNAPC3, WDTC1, ZNF675, DLX2, SFN, GADD45GIP1, ABHD18, JMJD8, PPP2R5C, NOP2, INTS15, GHITM, LMAN2, EFL1, USP30,
NOCT, IZUMO4, RAB27A, SEMA4B, DNTTIP2, NUP35, XPC, PPWD1, ZNF354A, YAE1, SNX17, RAB7A, SERPINF2, TRAM2, FGF1, KIFBP, BPHL, PTPN1, SEC23B, ELF2, ATG16L2, IFT56, C11orf71, PARP14, BBS1,
ARMC8, ATAT1, FZD5, PFDN5, ZNF566, INF2, NDUFAF1, CCDC40, PTPN9, SYN1, MESP1, H1-2, NEURL3, EML3, NT5DC2, RNF167, ZNF695, RPLP0, IGLV3-10, VRK3, WDR75, ELP6, SRD5A3, GGNBP2, AFTPH,
SLC43A2, ICE1, CAPZA1, TTLL1, MRAP2, DAB1, RHEB, TBCD, SRXN1, WDR47, CLK3, AGTRAP, CANT1, TAF4, SIRT5, CEP250, DGCR8, SUCLG1, PSRC1, SLC3A2, POLN, ATG4C, BAP18, ASMTL, UBE2E1,
GALE, EPB41L5, CRYZL1, ZSWIM1, TMEM250, ERG28, CCDC59, HCFC1, TBPL1, ATPAF1, TTC16, FBXO32, SUCO, LMNB1, PGBD2, BAIAP3, NUP58, UBA6, POLR3K, ADCK1, TXNDC17, TFDP1, GCLM, SLC25A15, CTIF,
MIER1, ATP6AP1L, DNAJB4, GNA13, CNPY4, SLC25A11, DCTN5, UBE3B, NARF, ZNF564, TRMT61A, DOCK11, NABP1, FAHD2A, TPGS1, SLC26A1, RMDN3, FASTKD2, C3orf18, PM20D2, UTP20, TRMO, RPS6KA4, PIP4P1, SP1,
FAM229B, PCYT1A, SMAD3, NCKIPSD, DEPDC5, CPPED1, INTS6L, RAB4A, TPT1, PPIL6, STRBP, IFT140, TIMM10, CD276, CERT1, TRAPPC3, SARNP, SPCS1, CDV3, KAT6A, P2RX6, F8, TAP2, PSD, PARD6B,
PHKA2, PRCC, LLGL2, MAGEA12, ANKRD24, C8orf58, PURB, GTPBP8, YTHDF3, RABL3, OS9, ADAT1, JAGN1, CCDC186, NCMAP, SIN3A, LRRC47, RPS18, RRAGC, ESCO1, SLC10A3, CORO1C, ZFP1, EXOC1, MED29,
LTAP1, CKS1B, TMEM253, EXOC8, PKN1, SF3B4, STK36, DLL1, DYNC1I2, TMEM53, CLIC1, TOGARAM1, KCTD15, NDUFB10, COMMD2, RFNG, ARMC6, SCAMP1, SLC35H1, CEP57L1, MPLKIP, TMEM41B, FRAT2, NOTCH1, CDC42BPA,
NUP98, FHOD1, MGAT2, PPP1CC, PSMB1, MYO19, PDCL3, NSUN4, PUM2, RAMP1, P3H4, EBF4, UBE2D3, ETF1, MED8, REEP6, UBE2L3, THAP4, HRAS, MRPS27, USP36, ZAR1L, ABCF1, CDK5RAP3, FBXL3,
FN3KRP, ARL2, MRPL57, PDHX, SEC31B, ARHGEF3, NDUFA6, RAB2B, BLZF1, SH2B3, RPS6KA1, PLEKHG4, H2AC7, PLXNA2, PKN3, CD72, PDCD5, MYO18B, NUB1, MRPL22, CDKN3, TMEM70, RUSF1, PBXIP1, SAFB,
CLCN7, FBXW7, DDX47, GALT, PIGN, MTMR4, RFX1, INCENP, RCC1, LCMT2, NOP58, COASY, RCN2, LMTK2, RPL6, WSB1, TOM1, SKIDA1, CENPM, CSTF2T, ABHD14B, SGPL1, BRPF1, ST20, TACC3,
COPRS, PRUNE1, TOLLIP, KDM2B, NHERF1, CHUK, TERF2IP, COPS8, DPH5, ATG12, SURF2, TTC38, WDFY2, LDHD, RPAIN, NDUFV3, PLEC, MICOS13, PSMG3, CCDC71, PHF1, TSACC, PYURF, MPI, RHOD,
PLCD3, APOA2, MZT2A, ANXA11, DHX8, ZNF322, ZNF707, KMT2D, ANKRD13B, ZHX1-C8orf76, GLB1L, DCBLD2, APEH, DEPDC7, CNTNAP1, ABCA2, TRNT1, FBXL12, IMMT, UBE2D4, GAS2L3, SVBP, PRKCE, CSNK1D, LRRC40,
C22orf39, TAPBPL, PIP4K2B, SS18L1, TMEM82, SERGEF, BRD9, GIPC2, RAB11A, SORL1, FKBP7, NOP56, RAD17, UBE2S, TDG, SDHAF1, PABIR3, KMT2C, DHX33, TBC1D32, GTF2IRD1, NR2C2, ZSCAN22, STYXL1, BRMS1,
NAXD, EEF2K, SDHB, DEPTOR, ZFYVE16, DIAPH3, NFKBIZ, ATG4B, EIF2AK2, NKX3-1, HIRA, MAT2B, PRKCZ, CHTF8, SLC2A4, TULP4, PPM1B, PRPF31, EME2, CLBA1, AP3M1, NPIPB2, RUVBL2, RPS6KB1, ZNF700,
TMEM11, NBEAL1, POC1B, POLR1C, HUWE1, SCYL1, XBP1, SH3YL1, OVCA2, ITPRIPL2, LARP7, SLC39A4, USP3, DPP8, ACADSB, PARP1, TICAM2, NFATC2, METTL18, EHMT1, CCDC85C, ADO, ABCF3, CADM1, BCAM,
PPP2R5B, TYK2, PSMC3, RPUSD2, RAB11B, VNN3P, TRAPPC2, SNRNP200, PRPF6, ISCA1, ARPC5L, TNRC6B, DPY30, LIN9, MON1B, N4BP2, DISP3, KAT6B, MBTPS2, FAAP20, NDUFAB1, MAPK8IP3, ANKRD49, RAN, AGBL5,
DNAH10, PALS2, TBC1D14, POGLUT1, FAM47E, XRCC6, NUP214, PNPLA2

Transcription factor: SIN3B (SIN3 transcription regulator family member B)
